Majeed syndrome
Homo sapiens, Rat Genome Database disease ontology annotations

An autoinflammatory disease characterized by characterized by chronic recurrent multifocal osteomyelitis (CRMO) and congenital dyserythropoietic anemia that has material basis in homozygous mutation in the LPIN2 gene on chromosome 18p11.

Identifier: DOID:0061224
Synonyms: chronic recurrent multifocal osteomyelitis 1, with congenital dyserythropoietic anemia, with or without neutrophilic dermatosis; Chronic recurrent multifocal osteomyelitis, congenital; Chronic Recurrent Multifocal Osteomyelitis, Congenital Dyserythropoietic Anemia, and Neutrophilic Dermatosis; chronic recurrent multifocal osteomyelitis-congenital dyserythropoietic anemia-neutrophilic dermatosis syndrome; Congenital dyserythropoietic anemia and chronic recurrent multifocal osteomyelitis; CRMO1
Parent terms: is a autosomal recessive disease; is a autoinflammatory disease; is a chronic recurrent multifocal osteomyelitis; is a congenital dyserythropoietic anemia
Evidence codes: EXP inferred from experiment; IAGP association of genotype and phenotype

Genes annotated directly (1):
- LPIN2 (lipin 2): EXP from CTD; IAGP from ClinVar; IAGP from OMIM; 10 more
